# MBD5

Organism: Homo sapiens
Source: miEAA, NPInter mature

microRNAs (46):
- hsa-miR-1244
- hsa-miR-129-5p
- hsa-miR-132-3p
- hsa-miR-141-3p
- hsa-miR-148b-3p
- hsa-miR-200a-3p
- hsa-miR-200b-3p
- hsa-miR-200c-3p
- hsa-miR-296-3p
- hsa-miR-3064-3p
- hsa-miR-30a-3p
- hsa-miR-30b-3p
- hsa-miR-30c-1-3p
- hsa-miR-30d-3p
- hsa-miR-30e-3p
- hsa-miR-3144-3p
- hsa-miR-337-3p
- hsa-miR-34b-3p
- hsa-miR-367-3p
- hsa-miR-410-3p
- hsa-miR-4277
- hsa-miR-429
- hsa-miR-4297
- hsa-miR-4318
- hsa-miR-4326
- hsa-miR-449c-3p
- hsa-miR-452-3p
- hsa-miR-488-3p
- hsa-miR-493-3p
- hsa-miR-501-3p
- hsa-miR-517-5p
- hsa-miR-517c-3p
- hsa-miR-548a-3p
- hsa-miR-548u
- hsa-miR-548x-3p
- hsa-miR-578
- hsa-miR-582-3p
- hsa-miR-593-3p
- hsa-miR-603
- hsa-miR-625-3p
- hsa-miR-640
- hsa-miR-644a
- hsa-miR-6504-3p
- hsa-miR-659-3p
- hsa-miR-664a-3p
- hsa-miR-892a
